GO term: purine nucleotide binding
Species: Saccharomyces cerevisiae S288C
Database: Gene Ontology annotations
Description: Binding to a purine nucleotide, a compound consisting of a purine nucleoside esterified with (ortho)phosphate.
Identifier: GO:0017076
Parent terms: is a nucleotide binding
Child terms with annotated genes: guanyl nucleotide binding (92); adenyl nucleotide binding (538); purine ribonucleotide binding (583)
Aspect: molecular function
Further genes annotated only to more specific terms: 625
Evidence codes: IEA electronic annotation

Genes annotated directly (1):
- PCK1 (phosphoenolpyruvate carboxykinase PCK1): enables, IEA
